microRNA set: gap junction assembly (GO:0016264)
Species: Mus musculus
Database: miEAA, GO Annotations indirect mature

microRNAs (12):
mmu-miR-325-3p, mmu-miR-144-3p, mmu-miR-7212-3p, mmu-miR-467f, mmu-miR-672-3p, mmu-miR-466f-3p, mmu-miR-16-1-3p, mmu-miR-669c-3p, mmu-miR-7b-5p, mmu-miR-466q, mmu-miR-503-3p, mmu-miR-8118
